Organism: Homo sapiens
Source: ChEA3 tissue library, pancreas
Content: genes co-expressed with the factor in samples of this tissue

Co-expressed genes (300):
RP11-160A9.3 RP11-340I6.5 AC078899.3 RP11-561N12.2 RP6-22P16.1 CDR1 ZNF736P1Y MTND5P29 RP11-345I18.4 BNIP3P8 RP11-359H18.2 OR8B7P HMGB3P14 ZNF680P1 ST13P5 ZNF733P RP11-613H2.2 ST13P18 ZNF849P ST13P3 MTND4P26 RP11-608O8.2 DSCR8 NAP1L1P2 ZNF519P3
HSP90B3P HNRNPA1P23 RPL7P10 ST13P4 RPL7AP10 RP11-39C10.1 TSPYL1 ZNF98 TUBBP10 HNRNPA1P26 HNRNPA1P27 TEKT3 ZNF92 CTD-2561J22.2 SHCBP1L RP11-114M5.1 AC004938.5 AC073055.2 RP4-791C19.1 RP11-347H15.2 SRMP2 RP11-163G10.2 MTRNR2L4 DDX6P2 HNRNPA1P28
SNX27 AKAP17BP CCNL2P1 SHLD2P2 FUCA1P1 ZNF723 TPT1P11 ZNF107 RP11-680E19.1 RP4-814D15.2 GAPDHP2 ZNF92P2 CMB9-14B22.1 MTND5P21 TUBB4BP7 EIF2S2P5 HNRNPCP3 NPM1P14 RP11-488L18.4 RP4-673D20.6 DBF4P1 SPMIP2 RP3-341D10.1 TMEM14EP RP11-432N13.2
RP11-362F19.2 ACTG1P19 ERHP1 RPL7P26 GTF2IRD2P1 ZNF285 CTD-2538A21.1 RHOXF2B GSTA9P PABPC1P1 RP11-255H23.2 MTND2P40 AC011043.2 AC011841.1 WIF1 MYADML ZNF727 TUBBP2 UBE2NL RP11-146N23.1 UBTFL11 SDHCP4 AC073264.10 ZNF355P RP11-631M6.3
HSP90AB7P NIFKP6 AC090453.1 LYPD4 UBTFL9 DASS-23B5.1 ZNF72BP NDUFB4P2 NUS1P1 MTND1P14 NDUFAF4P2 RPL5P14 RP11-104C4.6 RP11-694O4.1 PGK1P2 RP11-211G3.2 SALL3 OR2H2 AC010733.5 IL5RA USP44 CTAGE12P PRSS3P1 RPS3AP5 RP11-420K14.1
EEF1A1P31 RPL7P36 RPL22P18 ENO4 CTD-3233P19.8 MARK2P8 ZNF737 RP11-531F16.3 RP11-439L8.2 SVIL2P ABC7-42418200C9.1 DNAJB5P1 RP11-43P5.1 OR1AB1P YWHAZP3 ZNF66 RP11-561B11.1 TMEM239 CRB1 GCM1 RP11-503N18.5 RP5-928E24.4 TAS1R1 RPS3AP46 RPS2P45
CDKL1 HMGN1P14 AC004386.4 RPL7AP64 CTD-2062F14.2 CD3G TNIP3 GPR85 FGF8 GDPGP1 EMX2 ADRB1 PPIL6 RP11-113I24.1 OFD1P17 AC008686.1 RP11-93O17.2 GRM3 SLC25A48 MTHFD2P1 GBP1P1 PPM1N ZNF284 NIFKP4 RP11-480O10.2
VN1R8P CDY7P RPGRIP1 RP5-964H19.2 PPP1R12BP1 RP11-159K7.1 RP11-266E8.2 AK6P2 UBE2HP1 PRAMEF17 CTD-2299E8.1 SEC63P2 RP11-329N22.2 TBR1 RPL7AP69 RP11-534I8.1 RPS5P7 ZNF736P11Y RP11-638L3.4 SCUBE1 RP3-455H14.1 PSMC1P3 GNAQP1 RP6-159A1.2 MSX1
CELF5 MAEL OR7E55P RP11-307L3.2 MTATP8P2 LARP1BP1 BRD7P1 FARSBP1 RP11-1217F2.22 AC025263.3 RP11-382J24.2 EFR3B RP11-703I16.3 RP13-383K5.4 CDC42SE1 CYCSP35 KRTAP5-4 SYCP3 RP11-66N5.2 RP11-350G24.2 RP11-354K4.1 OR7E148P AC091493.1 KLLN SLC35G3
OR8B5P TSPY5P RP11-548N1.1 MYOG HTATSF1P1 PDIK1L MTND4P13 LMO3 SDAD1P2 PDGFA IMPDH1P6 OR7E35P VEZF1P1 OR7E21P RP5-994D16.11 RP11-472B18.1 OTUD4P1 RP11-628J14.1 RHD RP4-775C13.1 TTC39C RP11-119F7.3 IFNL3P1 RPS20P35 RP11-364M6.1
RP11-309P22.1 SULT1A1 RPL23AP19 HRC CCNDBP1 RP1-296G17.3 TPT1P12 BAG4 RP11-473P24.2 WNT3 RP1-292B18.1 RP11-342F17.2 HNRNPA1P47 RP11-532L16.1 GAN DLX6 FAM76A PPP1R2B BCDIN3D FAM110D RP11-883G10.1 AICDA PCNX2 RPL3P7 SLC13A1
ZNF732 RPL6P21 RNASEH2B MS4A10 EYA1 CIBAR1P1 USF1 COPS4 ALG14 CNR2 ADHFE1 OPRK1 ATP8A2P2 RP11-494M8.1 ZNF208 RP11-383G6.4 ZNF688 ERBB4 CSF2RA DCUN1D3 NT5C3AP1 CH17-260O16.1 NPM1P11 KXD1 CT55

Transcription factor: ZNF729 (zinc finger protein 729)
